Organism: Homo sapiens
Source: Enrichr library Virus-Host PPI P-HIPSTer 2020
Set type: human proteins that interact, or are predicted to interact, with a virus or viral protein
Resource: http://phipster.org/

Genes (39):
- VCAM1 (vascular cell adhesion molecule 1)
- VARS1 (valyl-tRNA synthetase 1)
- YWHAE (tyrosine 3-monooxygenase/tryptophan 5-monooxygenase activation protein epsilon)
- SUMO2 (small ubiquitin like modifier 2)
- CSNK2A1 (casein kinase 2 alpha 1)
- YWHAZ (tyrosine 3-monooxygenase/tryptophan 5-monooxygenase activation protein zeta)
- CD8A (CD8 subunit alpha)
- UBC (ubiquitin C)
- PFAS (phosphoribosylformylglycinamidine synthase)
- SFN (stratifin)
- FN1 (fibronectin 1)
- RB1 (RB transcriptional corepressor 1)
- YWHAQ (tyrosine 3-monooxygenase/tryptophan 5-monooxygenase activation protein theta)
- ESR1 (estrogen receptor 1)
- KIR3DS1 (killer cell immunoglobulin like receptor, three Ig domains and short cytoplasmic tail 1)
- STAT1 (signal transducer and activator of transcription 1)
- TP53 (tumor protein p53)
- RBL2 (RB transcriptional corepressor like 2)
- HSPA5 (heat shock protein family A (Hsp70) member 5)
- YWHAG (tyrosine 3-monooxygenase/tryptophan 5-monooxygenase activation protein gamma)
- UBD (ubiquitin like modifier D)
- RBL1 (RB transcriptional corepressor like 1)
- SRC (SRC proto-oncogene, non-receptor tyrosine kinase)
- STAT3 (signal transducer and activator of transcription 3)
- ELAVL1 (ELAV like RNA binding protein 1)
- RAD23B (RAD23 nucleotide excision repair protein B)
- MSN (moesin)
- EZR (ezrin)
- YWHAB (tyrosine 3-monooxygenase/tryptophan 5-monooxygenase activation protein beta)
- SQSTM1 (sequestosome 1)
- BRCA1 (BRCA1 DNA repair associated)
- ARHGEF4 (Rho guanine nucleotide exchange factor 4)
- TRIM28 (tripartite motif containing 28)
- GRB2 (growth factor receptor bound protein 2)
- YWHAH (tyrosine 3-monooxygenase/tryptophan 5-monooxygenase activation protein eta)
- PRRC2C (proline rich coiled-coil 2C)
- EGFR (epidermal growth factor receptor)
- SUMO1 (small ubiquitin like modifier 1)
- SMAD3 (SMAD family member 3)

Set: Human papillomavirus type 118 E7
